GO term: homoaconitate hydratase activity
Species: Candidozyma auris
Database: Gene Ontology annotations
Description: Catalysis of the reaction: (-)-homoisocitrate = cis-homoaconitate + H2O.
Identifier: GO:0004409
Parent terms: is a hydro-lyase activity
Aspect: molecular function
Evidence codes: IEA electronic annotation

Genes annotated directly (2):
- B9J08_001756: enables, IEA
- CJI97_002417: enables, IEA
